Organism: Homo sapiens
Source: miEAA, NPInter precursor

microRNAs (1):
hsa-mir-194-2

microRNA set: C19orf54
